# positive regulation of cytoplasmic translation

Organism: Canis lupus familiaris
Source: Gene Ontology annotations
Aspect: biological process
Evidence codes: IBA biological aspect of ancestor; IEA electronic annotation

Any process that activates or increases the frequency, rate or extent of cytoplasmic translation.

Genes annotated directly (2):
- ZCCHC13 (zinc finger CCHC-type containing 13): involved in, IBA
- CNBP (CCHC-type zinc finger nucleic acid binding protein): involved in, IBA

Genes annotated directly: involved in, IEA (8):
IGF2BP1, PRRC2A, HNRNPD, CSDE1, PIWIL2, DHX9, SYNCRIP, DHX36

Identifier: GO:2000767
Parent terms: is a positive regulation of translation; is a regulation of cytoplasmic translation
Regulates: positively regulates cytoplasmic translation
